protein-glutaryllysine deglutarylase activity
Macaca mulatta, Gene Ontology annotations

Catalysis of the reaction: N(6)-glutaryl-L-lysyl-[protein] + NAD+ + H2O = 2''-O-glutaryl-ADP-D-ribose + nicotinamide + L-lysyl-[protein].

Identifier: GO:0061697
Parent terms: is a NAD-dependent protein lysine deacylase activity
Aspect: molecular function
Evidence codes: IBA biological aspect of ancestor; IEA electronic annotation

Genes annotated directly (2):
- SIRT5 (sirtuin 5): enables, IBA; IEA
- SIRT7 (sirtuin 7): enables, IBA; IEA
